microRNA set: regulation of DNA binding
Species: Homo sapiens
Database: miEAA, miRPathDB GO Biological process mature

microRNAs (19):
hsa-miR-145-5p, hsa-miR-4804-3p, hsa-miR-491-5p, hsa-miR-181a-5p, hsa-miR-203a-3p, hsa-miR-149-5p, hsa-miR-128-2-5p, hsa-miR-223-3p, hsa-miR-4720-3p, hsa-miR-128-1-5p, hsa-miR-574-3p, hsa-miR-29b-3p, hsa-miR-200a-5p, hsa-miR-125a-5p, hsa-miR-21-5p, hsa-miR-135a-5p, hsa-miR-490-5p, hsa-miR-3175, hsa-miR-92a-3p
